GO term: protein depalmitoleylation
Species: Homo sapiens
Database: Gene Ontology annotations
Description: The removal of palmitoleyl group, a 16-carbon monounsaturated fatty acid (C16:1), from a lipoprotein.
Identifier: GO:1990697
Parent terms: is a protein deacylation; is a lipoprotein catabolic process
Aspect: biological process
Evidence codes: IDA direct assay

Genes annotated directly (1):
- NOTUM (notum, palmitoleoyl-protein carboxylesterase): involved in, IDA PMID:25731175
